MP_INCREASED_THORACIC_VERTEBRAE_NUMBER
Mus musculus, MSigDB 2026.2.Mm, Mammalian Phenotype Ontology

increased number of the thirteen bony segments of the spine located anterior to the lumbar vertebrae and posterior to the cervical vertebrae

Exact source: MP:0004651

Members (11):
Acvr2b, Dscc1, Fgfr1, Gdf11, Hoxa10, Jarid2, Myoz1, Npr3, Pcsk5, Rpl38, Zbtb16
